# TG(22:4(7Z,10Z,13Z,16Z)/22:1(13Z)/22:5(4Z,7Z,10Z,13Z,16Z))

Organism: Homo sapiens
Source: Harmonizome dataset HMDB Metabolites of Enzymes
Set type: metabolite
Association: protein-metabolite associations by manual literature curation
Measurement: association by literature curation

Genes (34):
- APOA1 (apolipoprotein A1)
- APOA4 (apolipoprotein A4)
- APOA5 (apolipoprotein A5)
- APOB (apolipoprotein B)
- APOC3 (apolipoprotein C3)
- APOE (apolipoprotein E)
- CD36 (CD36 molecule (CD36 blood group))
- CEL (carboxyl ester lipase)
- CES1 (carboxylesterase 1)
- CETP (cholesteryl ester transfer protein)
- CPT1A (carnitine palmitoyltransferase 1A)
- CPT1B (carnitine palmitoyltransferase 1B)
- CPT2 (carnitine palmitoyltransferase 2)
- DGAT1 (diacylglycerol O-acyltransferase 1)
- DGAT2 (diacylglycerol O-acyltransferase 2)
- LIPA (lipase A, lysosomal acid type)
- LIPC (lipase C, hepatic type)
- LIPE (lipase E, hormone sensitive type)
- LIPF (lipase F, gastric type)
- LIPG (lipase G, endothelial type)
- LPL (lipoprotein lipase)
- MGLL (monoglyceride lipase)
- MOGAT1 (monoacylglycerol O-acyltransferase 1)
- MOGAT2 (monoacylglycerol O-acyltransferase 2)
- MOGAT3 (monoacylglycerol O-acyltransferase 3)
- MTTP (microsomal triglyceride transfer protein)
- P4HB (prolyl 4-hydroxylase subunit beta)
- PLB1 (phospholipase B1)
- PNLIP (pancreatic lipase)
- PNLIPRP1 (pancreatic lipase related protein 1)
- PNLIPRP2 (pancreatic lipase related protein 2 (gene/pseudogene))
- PNPLA3 (patatin like domain 3, 1-acylglycerol-3-phosphate O-acyltransferase)
- PNPLA4 (patatin like domain 4, phospholipase and triacylglycerol lipase)
- SLC27A1 (solute carrier family 27 member 1)

Link: http://www.hmdb.ca/metabolites/HMDB54758
